Relations of Homo sapiens TIMM23 in MSigDB transcription factor motif sets, through Pathway Commons

TIMM23 has its expression controlled by ELK1; ESR1; ESRRA; LEF1.